Organism: Homo sapiens
Source: DisGeNET, all sources
Class: Disease or Syndrome

Score 0.3 or more (37):
- NDUFA9 (NADH:ubiquinone oxidoreductase subunit A9)
- NDUFS3 (NADH:ubiquinone oxidoreductase core subunit S3)
- NDUFS8 (NADH:ubiquinone oxidoreductase core subunit S8)
- BCS1L (BCS1 ubiquinol-cytochrome c reductase complex chaperone)
- COX10 (cytochrome c oxidase assembly factor heme A:farnesyltransferase COX10)
- COX15 (cytochrome c oxidase assembly factor COX15)
- NDUFA1 (NADH:ubiquinone oxidoreductase subunit A1)
- NDUFA2 (NADH:ubiquinone oxidoreductase subunit A2)
- NDUFA10 (NADH:ubiquinone oxidoreductase subunit A10)
- NDUFS1 (NADH:ubiquinone oxidoreductase core subunit S1)
- NDUFV1 (NADH:ubiquinone oxidoreductase core subunit V1)
- NDUFS4 (NADH:ubiquinone oxidoreductase subunit S4)
- NDUFV2 (NADH:ubiquinone oxidoreductase core subunit V2)
- PDHA1 (pyruvate dehydrogenase E1 subunit alpha 1)
- SDHA (succinate dehydrogenase complex flavoprotein subunit A)
- SURF1 (SURF1 cytochrome c oxidase assembly factor)
- SUCLG1 (succinate-CoA ligase GDP/ADP-forming subunit alpha)
- SUCLA2 (succinate-CoA ligase ADP-forming subunit beta)
- SCO2 (synthesis of cytochrome C oxidase 2)
- LRPPRC (leucine rich pentatricopeptide repeat containing)
- FARS2 (phenylalanyl-tRNA synthetase 2, mitochondrial)
- ETHE1 (ETHE1 persulfide dioxygenase)
- UQCRQ (ubiquinol-cytochrome c reductase complex III subunit VII)
- TACO1 (translational activator of cytochrome c oxidase I)
- TTC19 (tetratricopeptide repeat domain 19)
- PTCD3 (pentatricopeptide repeat domain 3)
- FOXRED1 (FAD dependent oxidoreductase domain containing 1)
- IARS2 (isoleucyl-tRNA synthetase 2, mitochondrial)
- NDUFA12 (NADH:ubiquinone oxidoreductase subunit A12)
- NARS2 (asparaginyl-tRNA synthetase 2, mitochondrial)
- SLC19A3 (solute carrier family 19 member 3)
- GFM2 (GTP dependent ribosome recycling factor mitochondrial GFM2)
- GFM1 (G elongation factor mitochondrial 1)
- NDUFAF6 (NADH:ubiquinone oxidoreductase complex assembly factor 6)
- NDUFS7 (NADH:ubiquinone oxidoreductase core subunit S7)
- PET100 (PET100 cytochrome c oxidase chaperone)
- PET117 (PET117 cytochrome c oxidase chaperone)

Score 0.1 to 0.3 (3):
MT-ND2 MT-ND5 MT-ND6

Disease: LEIGH SYNDROME DUE TO MITOCHONDRIAL COMPLEX I DEFICIENCY
UMLS: C1838951
